16380157-Table2b
Homo sapiens, Harmonizome dataset GeneSigDB Published Gene Signatures

Study: PMID:16380157
Link: http://genesigdb.org/genesigdb/signaturedetail.jsp?signatureId=16380157-Table2b
Set type: PubMedID
Association: gene-PubMedID associations by PubMedID of publication reporting gene signature
Measurement: association by data aggregation

Genes (11):
AAK1, GUCA1A, MC3R, OR12D2, PLN, PSPH, REL, SOS1, SPTLC2, ST6GAL1, SUPV3L1
